PFOCR Pathway Figure Associations 2023
Organism: Homo sapiens
Source: Harmonizome

CYP2B6, CYP2C19, CYP2C9, CYP2D6, CYP3A4 (PMC2752373__F1; Selected transformation pathways of tamoxifen and the main CYP enzymes involved (Pathway Figure Optical Character Recognition, ))
CD14, MYD88, SYK, TLR4 (PMC2720065__F8; Proposed signaling pathway of mmLDL-induced, TLR4/Syk-dependent ROS generation and proinflammatory cytokine expression (Pathway Figure Optical Character Recognition, ))
DBX1, FOXN4, LFNG, OLIG2, SHH (PMC3133912__F8; Bhlhb5 and the Notch signaling pathway (Pathway Figure Optical Character Recognition, ))
IFNG, IRF1, JAK2, STAT1 (PMC2767105__F2; Intracellular ascorbate (Asc) modulates redox-sensitive signaling pathways in microvascular endothelial cells during sepsis (Pathway Figure Optical Character Recognition, ))
APC, CD28, CD40, ICOS (PMC1783691__F1; Differential Roles of Costimulatory Signaling Pathways in Type 1 Diabetes Mellitus (Pathway Figure Optical Character Recognition, ))
EGFR, MAFK, MAX (PMC3035824__F5; Mapk signaling pathway from KEGG (Pathway Figure Optical Character Recognition, ))
BAX, BID, DIABLO (PMC2570700__F2; MOLECULAR TARGETED THERAPIES FOR PANCREATIC CANCER (Pathway Figure Optical Character Recognition, ))
ATF2, CCNH, FUBP1, XRN2 (PMC2695826__F1; Ingenuity pathway analysis identified a network of genes down regulated in response to 60 minutes of ischemia in aged mouse liver (Pathway Figure Optical Character Recognition, ))
BAD, BMF, CASP3, CASP9, DIABLO, SRC (PMC3139189__F3; Common pathway of anoikis induction (Pathway Figure Optical Character Recognition, ))
ARAF, BRAF, MOS (PMC1817693__F4; MAPK pathway (Pathway Figure Optical Character Recognition, ))
FGF1, FGF2, FGF8, GAB1, GRB2, MAF (PMC2136409__F7; Genetic and epigenetic mechanisms of gene regulation during lens development (Pathway Figure Optical Character Recognition, ))
BCL10, CD4, DOK1, DOK2, FYN, ZAP70 (PMC2965566__F2; Transcriptional control of invariant NKT cell development (Pathway Figure Optical Character Recognition, ))
RIPK1, TRADD, TRAF2, TRAF5 (PMC2735864__F1; Genetic Variation in TNF and the NFKB Canonical Pathway and Risk of Non-Hodgkin Lymphoma (Pathway Figure Optical Character Recognition, ))
FUT1, FUT3, GAL (PMC3185660__F2; The biosynthetic pathway of type 1 (Lc) and type 2 (nLc) HBGAs (Pathway Figure Optical Character Recognition, ))
BST1, CWH43, PER1, PGAP2, PGAP3 (PMC3092604__F2; Lipid remodeling pathways in mammals, yeast and T (Pathway Figure Optical Character Recognition, ))
CACNA2D1, GPR108, IGF1, IGF1R, PPP2CB, PRKAR2B (PMC2826040__F5; miR-223 is implicated in the CREB signaling pathway (Pathway Figure Optical Character Recognition, ))
POLG, POLK, POLM (PMC2710681__F4; Model describing TLS across CPD in human cells (Pathway Figure Optical Character Recognition, ))
F10, F11, F9 (PMC3156686__F1; Combining Genome-Wide Association Mapping and Transcriptional Networks to Identify Novel Genes Controlling Glucosinolates in Arabidopsis thaliana (Pathway Figure Optical Character Recognition, ))
LTBR, NFKB2, RELB, TNF, TRAF2, TRAF3 (PMC3036178__F1; Lymphotoxin and the immediate tumor necrosis factor (TNF) family (Pathway Figure Optical Character Recognition, ))
CDC42, FAR1, MID2, SIT1 (PMC2890502__F2; The yeast MAPK signalling pathways deposited in KEGG [] (Pathway Figure Optical Character Recognition, ))
AREG, EGFR, EREG, FGF2, FGF9, TGFA (PMC2763047__F3; Fibroblast Growth Factor Receptor Signaling Pathway as a Mediator of Intrinsic Resistance to EGFR-specific Tyrosine Kinase Inhibitors in Non-Small Cell Lung Cancer (Pathway Figure Optical Character Recognition, ))
IRF3, STAT1, STAT2 (PMC2786705__F8; Continued defect in IRF-3-deficient BMDCs (Pathway Figure Optical Character Recognition, ))
SDC1, SDC2, SDC3, TRA2A (PMC317132__F1; Model of somatic sex determination in C (Pathway Figure Optical Character Recognition, ))
CDK2, CDK4, CDKN2A, MDM2, TF (PMC3096194__F1; Cell cycle is controlled by the Rb pathway and p53 pathway (Pathway Figure Optical Character Recognition, ))
ATF6, TF, TRAF2, XBP1 (PMC2684656__F1; Diagrammatic representation of the signalling pathways activated in the unfolded protein response following ER stress (Pathway Figure Optical Character Recognition, ))
ATF4, ATF6, XBP1 (PMC2775177__F1; Branches of the UPR signalling pathway (Pathway Figure Optical Character Recognition, ))
CYP2B6, CYP2C19, CYP2C9, CYP2D6, CYP3A4 (PMC2998292__F2; Pathway Analysis Models for the Tamoxifen (TAM) Pathway tested with data from the Placebo (P) and Tamoxifen (T) arms (Pathway Figure Optical Character Recognition, ))
AKT1, ERBB2, ERBB3, MTOR, NRG2 (PMC2881367__F7; CircleMap display of the ErbB2 pathway (Pathway Figure Optical Character Recognition, ))
FRK, FST, IFNG, LTB, PPIA (PMC3141633__F3; Genes identified in the TGF beta pathway (Pathway Figure Optical Character Recognition, ))
JAK1, JAK2, LCK, SRC, STAT1, STAT3 (PMC3242363__F5; The mechanism of late PC (Pathway Figure Optical Character Recognition, ))
